Organism: Drosophila melanogaster
Source: Gene Ontology annotations
Aspect: cellular component
Evidence codes: IBA biological aspect of ancestor; IDA direct assay; NAS non-traceable author statement; TAS traceable author statement

Genes annotated directly (1):
- Dg: part of, TAS PMID:10908592; NAS PMID:11018515; IDA PMID:11502221; IBA

Further genes annotated to more specific terms (3):
Scgalpha, Scgbeta, Scgdelta

GO term: dystroglycan complex
A protein complex that includes alpha- and beta-dystroglycan, which are alternative products of the same gene; the laminin-binding component of the dystrophin-associated glycoprotein complex, providing a link between the subsarcolemmal cytoskeleton (in muscle cells) and the extracellular matrix. Alpha-dystroglycan is an extracellular protein binding to alpha-laminin and to beta-dystroglycan; beta-dystroglycan is a transmembrane protein which binds alpha-dystroglycan and dystrophin.
Identifier: GO:0016011
Parent terms: is a plasma membrane protein complex; part of dystrophin-associated glycoprotein complex
Child terms with annotated genes: sarcoglycan complex (3)
